Organism: Homo sapiens
Source: Harmonizome dataset HMDB Metabolites of Enzymes
Set type: metabolite
Association: protein-metabolite associations by manual literature curation
Measurement: association by literature curation

Genes (34):
- APOA1 (apolipoprotein A1)
- APOA4 (apolipoprotein A4)
- APOA5 (apolipoprotein A5)
- APOB (apolipoprotein B)
- APOC3 (apolipoprotein C3)
- APOE (apolipoprotein E)
- CD36 (CD36 molecule (CD36 blood group))
- CEL (carboxyl ester lipase)
- CES1 (carboxylesterase 1)
- CETP (cholesteryl ester transfer protein)
- CPT1A (carnitine palmitoyltransferase 1A)
- CPT1B (carnitine palmitoyltransferase 1B)
- CPT2 (carnitine palmitoyltransferase 2)
- DGAT1 (diacylglycerol O-acyltransferase 1)
- DGAT2 (diacylglycerol O-acyltransferase 2)
- LIPA (lipase A, lysosomal acid type)
- LIPC (lipase C, hepatic type)
- LIPE (lipase E, hormone sensitive type)
- LIPF (lipase F, gastric type)
- LIPG (lipase G, endothelial type)
- LPL (lipoprotein lipase)
- MGLL (monoglyceride lipase)
- MOGAT1 (monoacylglycerol O-acyltransferase 1)
- MOGAT2 (monoacylglycerol O-acyltransferase 2)
- MOGAT3 (monoacylglycerol O-acyltransferase 3)
- MTTP (microsomal triglyceride transfer protein)
- P4HB (prolyl 4-hydroxylase subunit beta)
- PLB1 (phospholipase B1)
- PNLIP (pancreatic lipase)
- PNLIPRP1 (pancreatic lipase related protein 1)
- PNLIPRP2 (pancreatic lipase related protein 2 (gene/pseudogene))
- PNPLA3 (patatin like domain 3, 1-acylglycerol-3-phosphate O-acyltransferase)
- PNPLA4 (patatin like domain 4, phospholipase and triacylglycerol lipase)
- SLC27A1 (solute carrier family 27 member 1)

Gene list: TG(18:3(6Z,9Z,12Z)/22:6(4Z,7Z,10Z,13Z,16Z,19Z)/18:3(9Z,12Z,15Z))
Link: http://www.hmdb.ca/metabolites/HMDB53244
